Organism: Mus musculus (genes given as human orthologs)
Source: Harmonizome dataset MPO Gene-Phenotype Associations
Set type: phenotype
Association: gene-phenotype associations from phenotyping studies of knockout mice
Measurement: association by various assays depending on phenotype

Genes (15):
BMP4 CSK ELP1 ETV2 F5 FGFR1 FN1 KDR LDB1 LMO2 PLCG1 TAL1 TFPI VEGFA YAP1

Gene list: absent visceral yolk sac blood islands
absence of the masses of developing blood cells attached to endothelium in the yolk sac (Mammalian Phenotype Ontology, MP_0001721)
Link: http://www.informatics.jax.org/searches/Phat.cgi?id=MP:0001721
